Organism: Homo sapiens
Source: Harmonizome dataset GO Biological Process Annotations 2023
Set type: biological process
Association: gene-biological process associations from curated gene annotations
Measurement: association by literature curation

Genes (71):
- AKR1A1 (aldo-keto reductase family 1 member A1)
- ANGPT1 (angiopoietin 1)
- B3GAT3 (beta-1,3-glucuronyltransferase 3)
- B3GNT1
- B3GNT2 (UDP-GlcNAc:betaGal beta-1,3-N-acetylglucosaminyltransferase 2)
- B3GNT3 (UDP-GlcNAc:betaGal beta-1,3-N-acetylglucosaminyltransferase 3)
- B3GNT4 (UDP-GlcNAc:betaGal beta-1,3-N-acetylglucosaminyltransferase 4)
- B3GNT7 (UDP-GlcNAc:betaGal beta-1,3-N-acetylglucosaminyltransferase 7)
- B4GALT4 (beta-1,4-galactosyltransferase 4)
- CBS (cystathionine beta-synthase)
- CDO1 (cysteine dioxygenase type 1)
- CHPF (chondroitin polymerizing factor)
- CHPF2 (chondroitin polymerizing factor 2)
- CHST1 (carbohydrate sulfotransferase 1)
- CHST11 (carbohydrate sulfotransferase 11)
- CHST12 (carbohydrate sulfotransferase 12)
- CHST13 (carbohydrate sulfotransferase 13)
- CHST14 (carbohydrate sulfotransferase 14)
- CHST15 (carbohydrate sulfotransferase 15)
- CHST2 (carbohydrate sulfotransferase 2)
- CHST3 (carbohydrate sulfotransferase 3)
- CHST5 (carbohydrate sulfotransferase 5)
- CHST6 (carbohydrate sulfotransferase 6)
- CHST7 (carbohydrate sulfotransferase 7)
- CHST9 (carbohydrate sulfotransferase 9)
- CHSY1 (chondroitin sulfate synthase 1)
- CHSY3 (chondroitin sulfate synthase 3)
- CSGALNACT1 (chondroitin sulfate N-acetylgalactosaminyltransferase 1)
- CSGALNACT2 (chondroitin sulfate N-acetylgalactosaminyltransferase 2)
- CTH (cystathionine gamma-lyase)
- DSE (dermatan sulfate epimerase)
- DSEL (dermatan sulfate epimerase like)
- EXT1 (exostosin glycosyltransferase 1)
- EXT2 (exostosin glycosyltransferase 2)
- EXTL1 (exostosin like glycosyltransferase 1)
- EXTL3 (exostosin like glycosyltransferase 3)
- GGT1 (gamma-glutamyltransferase 1)
- GGT2P (gamma-glutamyltransferase 2, pseudogene)
- GGT3P (gamma-glutamyltransferase 3 pseudogene)
- GGT5 (gamma-glutamyltransferase 5)
- GGT6 (gamma-glutamyltransferase 6)
- GGT7 (gamma-glutamyltransferase 7)
- GGTA1 (glycoprotein alpha-galactosyltransferase 1 (inactive))
- GGTLC1 (gamma-glutamyltransferase light chain 1)
- GGTLC2 (gamma-glutamyltransferase light chain 2)
- GGTLC3 (gamma-glutamyltransferase light chain family member 3)
- GLCE (glucuronic acid epimerase)
- GSTA1 (glutathione S-transferase alpha 1)
- GSTM1 (glutathione S-transferase mu 1)
- GSTP1 (glutathione S-transferase pi 1)
- HS3ST3B1 (heparan sulfate-glucosamine 3-sulfotransferase 3B1)
- LIAS (lipoic acid synthetase)
- MAT1A (methionine adenosyltransferase 1A)
- MAT2A (methionine adenosyltransferase 2A)
- MAT2B (methionine adenosyltransferase 2 non-catalytic beta subunit)
- METTL16 (methyltransferase 16, RNA N6-adenosine)
- MPST (mercaptopyruvate sulfurtransferase)
- NDST3 (N-deacetylase and N-sulfotransferase 3)
- PAPSS1 (3'-phosphoadenosine 5'-phosphosulfate synthase 1)
- PAPSS2 (3'-phosphoadenosine 5'-phosphosulfate synthase 2)
- SLC10A7 (solute carrier family 10 member 7)
- SLC35D2 (solute carrier family 35 member D2)
- ST3GAL1 (ST3 beta-galactoside alpha-2,3-sialyltransferase 1)
- ST3GAL2 (ST3 beta-galactoside alpha-2,3-sialyltransferase 2)
- ST3GAL3 (ST3 beta-galactoside alpha-2,3-sialyltransferase 3)
- ST3GAL4 (ST3 beta-galactoside alpha-2,3-sialyltransferase 4)
- ST3GAL6 (ST3 beta-galactoside alpha-2,3-sialyltransferase 6)
- UGDH (UDP-glucose 6-dehydrogenase)
- UST (uronyl 2-sulfotransferase)
- XYLT1 (xylosyltransferase 1)
- XYLT2 (xylosyltransferase 2)

Set: sulfur compound biosynthetic process
The chemical reactions and pathways resulting in the formation of compounds that contain sulfur, such as the amino acids methionine and cysteine or the tripeptide glutathione. (Gene Ontology, GO_0044272)
Link: http://amigo.geneontology.org/amigo/term/GO_0044272
